Organism: Drosophila melanogaster
Source: Alliance of Genome Resources disease annotations
Evidence codes: IEA electronic annotation

Associated genes (20):
- Ace (Acetylcholine esterase): implicated via orthology, IEA based on Bche (Rno)
- Ahcy (Adenosylhomocysteinase): implicated via orthology, IEA based on Ahcy (Rno), SAH1 (Sce)
- Atpalpha (Na pump alpha subunit): marker via orthology, IEA based on Atp1a1 (Rno), Atp1a2 (Rno)
- Bhmt (Betaine-homocysteine S-methyltransferase): implicated via orthology, IEA based on MTR (Hsa)
- Cbs (Cystathionine beta-synthase): marker via orthology, IEA based on Cbs (Rno) | implicated via orthology, IEA based on Cbs (Mmu); IEA based on CBS (Hsa)
- CG10621 (uncharacterized protein): implicated via orthology, IEA based on MTR (Hsa)
- CG7140 (uncharacterized protein): marker via orthology, IEA based on G6pd (Rno)
- CG7560 (uncharacterized protein): implicated via orthology, IEA based on MTHFR (Hsa)
- GluRIA (Glutamate receptor IA): implicated via orthology, IEA based on Gria1 (Rno)
- GluRIB (Glutamate receptor IB): implicated via orthology, IEA based on Gria1 (Rno)
- mnb (minibrain): marker via orthology, IEA based on Dyrk1a (Rno)
- Nep3 (Neprilysin 3): implicated via orthology, IEA based on Ece1 (Rno)
- Nepl12 (Neprilysin-like 12): implicated via orthology, IEA based on Ece1 (Rno)
- Nepl15 (Neprilysin-like 15): implicated via orthology, IEA based on Ece1 (Rno)
- Nepl19 (Neprilysin-like 19): implicated via orthology, IEA based on Ece1 (Rno)
- Nepl21 (Neprilysin-like 21): implicated via orthology, IEA based on Ece1 (Rno)
- Nepl7 (Neprilysin-like 7): implicated via orthology, IEA based on Ece1 (Rno)
- Nmdar2 (NMDA receptor 2): implicated via orthology, IEA based on Grin2a (Rno), Grin2b (Rno)
- Sod2 (Superoxide dismutase 2 (Mn)): marker via orthology, IEA based on Sod2 (Rno)
- Zw (Zwischenferment): marker via orthology, IEA based on G6pd (Rno)

Further genes annotated to more specific terms (6):
- CG12118 (uncharacterized protein)
- CG14882 (uncharacterized protein)
- Cth (Cystathionine gamma-lyase)
- Hcf (Host cell factor)
- Prx1 (Peroxiredoxin 1)
- Prx2 (Peroxiredoxin 2)

Disease: hyperhomocysteinemia
An amino acid metabolic disorder that involves an abnormally large level of homocysteine in the blood.
Identifier: DOID:9279
Synonyms: homocysteinemia; homocysteine, total plasma, elevated; hyperhomocysteinaemia; hyperhomocysteinemias
Parent terms: is a Vitamin B Deficiency; is a Malabsorption Syndromes; is a amino acid metabolic disorder
Child terms with annotated genes: cystathioninuria (1); homocystinuria (10)
